Gene set: central nervous system vasculitis
Species: Homo sapiens
Database: Harmonizome dataset DISEASES Text-mining Gene-Disease Association Evidence Scores
Set type: disease
Association: gene-disease associations from automated text-mining of biomedical literature
Measurement: association by text-mining

Genes (94):
- CRP (C-reactive protein)
- SMUG1 (single-strand-selective monofunctional uracil-DNA glycosylase 1)
- PRTN3 (proteinase 3)
- IL6 (interleukin 6)
- CD4 (CD4 molecule)
- CD68 (CD68 molecule)
- MPO (myeloperoxidase)
- PCDHA10 (protocadherin alpha 10)
- ALPG (alkaline phosphatase, germ cell)
- ALPP (alkaline phosphatase, placental)
- ALPL (alkaline phosphatase, biomineralization associated)
- HLA-DRB1 (major histocompatibility complex, class II, DR beta 1)
- BLOC1S6 (biogenesis of lysosomal organelles complex 1 subunit 6)
- VWF (von Willebrand factor)
- HLA-DRB4 (major histocompatibility complex, class II, DR beta 4)
- HP (haptoglobin)
- GSAP (gamma-secretase activating protein)
- HPR (haptoglobin-related protein)
- CD83 (CD83 molecule)
- HLA-DRB5 (major histocompatibility complex, class II, DR beta 5)
- IL6R (interleukin 6 receptor)
- TLR4 (toll like receptor 4)
- IGSF6 (immunoglobulin superfamily member 6)
- IL1B (interleukin 1 beta)
- TNF (tumor necrosis factor)
- FCGR3B (Fc gamma receptor IIIb)
- CD79A (CD79a molecule)
- GCNA (germ cell nuclear acidic peptidase)
- SCPEP1 (serine carboxypeptidase 1)
- ICAM1 (intercellular adhesion molecule 1)
- CYCS (cytochrome c, somatic)
- HLA-DQB3 (major histocompatibility complex, class II, DQ beta 3)
- TIMM13 (translocase of inner mitochondrial membrane 13)
- TNFRSF1B (TNF receptor superfamily member 1B)
- IL2 (interleukin 2)
- IRAK1 (interleukin 1 receptor associated kinase 1)
- KLRB1 (killer cell lectin like receptor B1)
- FAM167A (family with sequence similarity 167 member A)
- S100A12 (S100 calcium binding protein A12)
- VDAC2 (voltage dependent anion channel 2)
- POMC (proopiomelanocortin)
- IL1RN (interleukin 1 receptor antagonist)
- TLR5 (toll like receptor 5)
- TUBGCP4 (tubulin gamma complex component 4)
- CCL19 (C-C motif chemokine ligand 19)
- IL12RB2 (interleukin 12 receptor subunit beta 2)
- FSCN3 (fascin actin-bundling protein 3)
- BANK1 (B cell scaffold protein with ankyrin repeats 1)
- S100A9 (S100 calcium binding protein A9)
- FTH1 (ferritin heavy chain 1)
- IL2RA (interleukin 2 receptor subunit alpha)
- FSCN2 (fascin actin-bundling protein 2, retinal)
- TDG (thymine DNA glycosylase)
- TLR7 (toll like receptor 7)
- SNRNP70 (small nuclear ribonucleoprotein U1 subunit 70)
- SELE (selectin E)
- CCL21 (C-C motif chemokine ligand 21)
- TCF12 (transcription factor 12)
- SNRPA (small nuclear ribonucleoprotein polypeptide A)
- CCR6 (C-C motif chemokine receptor 6)
- SULT2A1 (sulfotransferase family 2A member 1)
- MMP9 (matrix metallopeptidase 9)
- MMP2 (matrix metallopeptidase 2)
- IL17A (interleukin 17A)
- STAT4 (signal transducer and activator of transcription 4)
- NOCT (nocturnin)
- S100A8 (S100 calcium binding protein A8)
- NLRP1 (NLR family pyrin domain containing 1)
- FSCN1 (fascin actin-bundling protein 1)
- APOH (apolipoprotein H)
- VCL (vinculin)
- CD58 (CD58 molecule)
- TLR9 (toll like receptor 9)
- ELANE (elastase, neutrophil expressed)
- CTSG (cathepsin G)
- BLK (BLK proto-oncogene, Src family tyrosine kinase)
- SELP (selectin P)
- CCL2 (C-C motif chemokine ligand 2)
- EHF (ETS homologous factor)
- RORC (RAR related orphan receptor C)
- IGLL5 (immunoglobulin lambda like polypeptide 5)
- CCL4 (C-C motif chemokine ligand 4)
- TIMP1 (TIMP metallopeptidase inhibitor 1)
- PTPN22 (protein tyrosine phosphatase non-receptor type 22)
- GRHL1 (grainyhead like transcription factor 1)
- FBLIM1 (filamin binding LIM protein 1)
- CCR5 (C-C motif chemokine receptor 5)
- NUMB (NUMB endocytic adaptor protein)
- DLL1 (delta like canonical Notch ligand 1)
- KRT15 (keratin 15)
- CLEC4C (C-type lectin domain family 4 member C)
- NDUFS2 (NADH:ubiquinone oxidoreductase core subunit S2)
- IFNG (interferon gamma)
- HLA-DQA1 (major histocompatibility complex, class II, DQ alpha 1)
